Organism: Homo sapiens
Source: GenCC gene-disease validity submissions

Genes (1):
- DOHH (deoxyhypusine hydroxylase): limited (autosomal recessive, Ambry Genetics); moderate (autosomal recessive, G2P) PMID:35858628; strong (autosomal recessive, PanelApp Australia) PMID:35858628

Disease: neurodevelopmental disorder with microcephaly, cerebral atrophy, and visual impairment
Identifier: MONDO:0859293
